Organism: Sus scrofa
Source: miEAA, miRTarBase mature

microRNAs (1):
ssc-miR-126-5p

microRNA set: FSHR
